Disease: buphthalmos
Species: Homo sapiens
Database: Rat Genome Database disease ontology annotations
Description: A hydrophthalmos characterized by early onset glaucoma in one or both eyes with elevated intraocular pressure, increased corneal diameter, and swelling of the globe and has symptom early vision loss, photophobia, blepharospasm, tearing, increased corneal diameter, increased corneal thickness, and enlarged globe. Buphthalmos is caused by severe congenital defects of the trabecular meshwork and anterior chamber angle that block aqueous outflow and raises intraocular pressure, leading to optic nerve atrophy and early vision loss.
Identifier: DOID:11211
Synonyms: GLAUCOMA 3A; GLC3; GLC3A; primary congenital glaucoma 3, A; primary congenital glaucoma 3A; simple buphthalmos
Parent terms: is a primary congenital glaucoma; is a hydrophthalmos
Evidence codes: EXP inferred from experiment; IAGP association of genotype and phenotype; ISO sequence orthology; ISS sequence or structural similarity

Genes annotated directly (5):
- FOXC1 (forkhead box C1): ISS from MouseDO
- FREM2 (FRAS1 related extracellular matrix 2): IAGP from ClinVar PMID:25741868
- TYR (tyrosinase): ISS from MouseDO
- CYP1B1 (cytochrome P450 family 1 subfamily B member 1): EXP from CTD; IAGP from ClinVar; IAGP from OMIM; 32 more | susceptibility, IAGP PMID:10227395; IAGP PMID:19597567; IAGP PMID:20664688; 1 more
- LTBP2 (latent transforming growth factor beta binding protein 2): IAGP from ClinVar; IAGP from ClinVar PMID:19361779
